microRNA set: negative regulation of sarcomere organization (GO:0060299)
Species: Rattus norvegicus
Database: miEAA, GO Annotations mature

microRNAs (1):
rno-miR-20a-5p
